Organism: Mus musculus
Source: Gene Ontology annotations
Aspect: biological process
Evidence codes: IDA direct assay; IEA electronic annotation; IGI genetic interaction; IMP mutant phenotype; ISO sequence orthology

Genes annotated directly (15):
- Bmp4 (bone morphogenetic protein 4): acts upstream of or within, IMP PMID:9806931
- Fgf1 (fibroblast growth factor 1): acts upstream of or within, IDA PMID:15576401
- Fgf10 (fibroblast growth factor 10): acts upstream of or within, IGI with Fgf3 PMID:12810586; ISO
- Fgf2 (fibroblast growth factor 2): acts upstream of or within, IDA PMID:15576401
- Fgf3 (fibroblast growth factor 3): acts upstream of or within, IGI with Fgf10 PMID:12810586; IGI with Fgf8 PMID:15741321
- Fgf8 (fibroblast growth factor 8): acts upstream of or within, IGI with Fgf3 PMID:15741321
- Fgfr1 (fibroblast growth factor receptor 1): acts upstream of or within, IMP PMID:15576401
- Fgfr4 (fibroblast growth factor receptor 4): acts upstream of or within, IMP PMID:15576401
- Frs2 (fibroblast growth factor receptor substrate 2): acts upstream of or within, IMP PMID:15569927
- Gdnf (glial cell line derived neurotrophic factor): acts upstream of or within, IGI with Spry1 PMID:15691764
- Hoxa11 (homeobox A11): acts upstream of or within, IGI with Hoxc11 PMID:12050119; IGI with Hoxd11 PMID:12050119 | involved in, IEA
- Hoxc11 (homeobox C11): acts upstream of or within, IGI with Hoxa11 PMID:12050119; IGI with Hoxd11 PMID:12050119 | involved in, IEA
- Hoxd11 (homeobox D11): acts upstream of or within, IGI with Hoxa11 PMID:12050119; IGI with Hoxc11 PMID:12050119 | involved in, IEA
- Six1 (sine oculis-related homeobox 1): acts upstream of or within, IMP PMID:12783782
- Spry1 (sprouty RTK signaling antagonist 1): acts upstream of or within, IMP PMID:15691764

Further genes annotated to more specific terms (11):
- Gata5 (GATA binding protein 5)
- Robo1 (roundabout guidance receptor 1)
- Rbpj (recombination signal binding protein for immunoglobulin kappa J region)
- Wnt2 (WNT family member 2)
- Mesp1 (mesoderm posterior 1)
- Dkk1 (dickkopf WNT signaling pathway inhibitor 1)
- Robo2 (roundabout guidance receptor 2)
- Ar (androgen receptor)
- Bmp2 (bone morphogenetic protein 2)
- Ctnnb1 (catenin beta 1)
- Wnt2b (wingless-type MMTV integration siteWNT)

GO term: organ induction
The interaction of two or more cells or tissues that causes them to change their fates and specify the development of an organ.
Identifier: GO:0001759
Synonyms: induction of an organ
Parent terms: is a regulation of animal organ formation; is a developmental induction; is a positive regulation of animal organ morphogenesis
Regulates: positively regulates specification of animal organ identity
Child terms with annotated genes: heart induction (8); lung induction (3); prostate induction (1)
